# acute promyelocytic leukemia

Organism: Xenopus tropicalis
Source: Alliance of Genome Resources disease annotations
Evidence codes: IEA electronic annotation

An acute myeloid leukemia characterized by accumulation of promyelocytes in the bone marrow and by a translocation between chromosomes 15 and 17.

Associated genes (15):
- cdkn2b (cyclin-dependent kinase inhibitor 2B): implicated via orthology, IEA based on CDKN2B (Hsa)
- f3 (coagulation factor III (thromboplastin, tissue factor)): marker via orthology, IEA based on F3 (Hsa)
- gstt1 (glutathione S-transferase theta 1): implicated via orthology, IEA based on GSTT1 (Hsa)
- kmt2e (lysine (K)-specific methyltransferase 2E): marker via orthology, IEA based on KMT2E (Hsa)
- meis1 (Meis homeobox 1): implicated via orthology, IEA based on CUP9 (Sce)
- meis2 (Meis homeobox 2): implicated via orthology, IEA based on CUP9 (Sce)
- meis3 (Meis homeobox 3): implicated via orthology, IEA based on CUP9 (Sce)
- myc (MYC proto-oncogene, bHLH transcription factor): implicated via orthology, IEA based on MYC (Hsa) | marker via orthology, IEA based on MYC (Hsa)
- ncam1 (neural cell adhesion molecule 1): marker via orthology, IEA based on NCAM1 (Hsa)
- pknox1 (PBX/knotted 1 homeobox 1): implicated via orthology, IEA based on CUP9 (Sce)
- pknox2 (PBX/knotted 1 homeobox 2): implicated via orthology, IEA based on CUP9 (Sce)
- plat (plasminogen activator, tissue): marker via orthology, IEA based on PLAT (Hsa)
- rara (retinoic acid receptor alpha): implicated via orthology, IEA based on RARA (Hsa)
- senp7 (SUMO specific peptidase 7): implicated via orthology, IEA based on ULP2 (Sce)
- zbtb16 (zinc finger and BTB domain containing 16): implicated via orthology, IEA based on ZBTB16 (Hsa)

Identifier: DOID:0060318
Synonyms: acute myeloblastic leukaemia type 3; acute myeloblastic leukemia type 3; acute myeloid leukaemia M3; acute myeloid leukemia, M3; acute promyelocytic leukaemia; acute promyelocytic leukemias
Parent terms: is a acute myeloid leukemia
